Organism: Schizosaccharomyces pombe
Source: PomBase single-locus phenotype annotations

Genes whose perturbation gives this phenotype (1):
- fus1 (formin Fus1): fus1delta (deletion, microscopy) PMID:34382996

Phenotype: decreased plasma membrane waviness at shmoo tip
A cell phenotype in which the plasma membrane is smoother than normal at the shmoo tip. Normally, the plasma membrane of one of a pair of mating cells is slack shmoo tip, forming waves instead of a smooth arc.
Identifier: FYPO:0007876
Synonyms: decreased plasma membrane waviness at mating projection tip; decreased plasma membrane waviness at shmoo projection; reduced plasma membrane waviness at shmoo tip
Parent terms: is a abnormal subcellular component
